GO term: calcium-dependent self proteolysis
Species: Mus musculus
Database: Gene Ontology annotations
Description: The calcium-dependent hydrolysis of proteins into smaller polypeptides and/or amino acids by cleavage of their own peptide bonds.
Identifier: GO:1990092
Parent terms: is a self proteolysis
Aspect: biological process
Evidence codes: IDA direct assay; IEA electronic annotation; ISO sequence orthology; ISS sequence or structural similarity

Genes annotated directly (2):
- Capn3 (calpain 3): involved in, ISS; IEA; ISO
- Capn8 (calpain 8): acts upstream of or within, IDA PMID:17646163
